calcium import into the mitochondrion
Danio rerio, ZFIN single-gene phenotypes, by affected structure or process

A process in which a calcium ion (Ca2+) is transported from the cytosol into the mitochondrial matrix.

Identifier: GO:0036444
Synonyms: calcium ion transmembrane import into mitochondrion; mitochondrial calcium uptake
Parent terms: is a mitochondrial calcium ion transmembrane transport
Aspect: biological process

Genes whose perturbation gives this phenotype (2):
- pink1 (PTEN induced kinase 1): (decreased occurrence) pink1<sh397/sh397> (AB) ZDB-PUB-190925-8
- mcu (mitochondrial calcium uniporter): (disrupted) mcu<tpl124/+> ZDB-PUB-190328-5; (decreased occurrence) mcu<sh214/sh214> (AB) ZDB-PUB-190925-8; (disrupted) mcu<tpl124/tpl124> ZDB-PUB-190328-5
